Hypoplasia of olfactory tract
Homo sapiens, Human Phenotype Ontology gene annotations

Identifier: HP:0007036
Synonyms: Underdeveloped olfactory tract
Parent terms: is a Aplasia/Hypoplasia involving the central nervous system

Genes with this phenotype in their diseases (11):
- CPLANE1 (ciliogenesis and planar polarity effector complex subunit 1): Orofaciodigital syndrome type 6 (ORPHA:2754, frequent)
- FAM149B1 (family with sequence similarity 149 member B1): Orofaciodigital syndrome type 6 (ORPHA:2754, frequent)
- KIAA0753 (KIAA0753): Orofaciodigital syndrome type 6 (ORPHA:2754, frequent)
- KIF7 (kinesin family member 7): Orofaciodigital syndrome type 6 (ORPHA:2754, frequent)
- OFD1 (OFD1 centriole and centriolar satellite protein): Orofaciodigital syndrome type 6 (ORPHA:2754, frequent)
- PDE6D (phosphodiesterase 6D): Orofaciodigital syndrome type 6 (ORPHA:2754, frequent)
- SOX9 (SRY-box transcription factor 9): Campomelic dysplasia (ORPHA:140, occasional)
- TCTN3 (tectonic family member 3): Orofaciodigital syndrome type 6 (ORPHA:2754, frequent)
- TMEM216 (transmembrane protein 216): Orofaciodigital syndrome type 6 (ORPHA:2754, frequent)
- TMEM231 (transmembrane protein 231): Orofaciodigital syndrome type 6 (ORPHA:2754, frequent)
- TOPORS (TOP1 binding arginine/serine rich protein, E3 ubiquitin ligase): Orofaciodigital syndrome type 6 (ORPHA:2754, frequent)
